microRNA set: 5730409E04Rik
Species: Mus musculus
Database: miEAA, miRTarBase mature

microRNAs (5):
- mmu-miR-204-5p
- mmu-miR-211-5p
- mmu-miR-343
- mmu-miR-3473c
- mmu-miR-692
